bisphosphoglycerate 3-phosphatase activity (GO:0034417)
Homo sapiens, miEAA, GO Annotations indirect mature

microRNAs (5):
- hsa-miR-374b-5p
- hsa-miR-340-5p
- hsa-miR-4670-3p
- hsa-miR-454-5p
- hsa-miR-1-3p
